# protein phosphatase 2A binding

Organism: Caenorhabditis elegans
Source: Gene Ontology annotations
Aspect: molecular function
Evidence codes: IBA biological aspect of ancestor; IDA direct assay; IPI physical interaction; ISS sequence or structural similarity

Binding to protein phosphatase 2A.

Genes annotated directly (5):
- B0464.9 (putative protein phosphatase methylesterase 1): enables, ISS
- lem-4 (Ankyrin repeat and LEM domain-containing protein 2 homolog): enables, IDA PMID:22770216; IBA
- rsa-1 (Serine/threonine-protein phosphatase 2A regulatory subunit rsa-1): enables, IPI with let-92 PMID:23336080
- smg-2 (Regulator of nonsense transcripts 1): enables, IPI with let-92 PMID:12554664; IPI with paa-1 PMID:12554664
- smg-5 (PIN domain-containing protein): enables, IPI with paa-1 PMID:12554664

Identifier: GO:0051721
Parent terms: is a protein phosphatase binding
